Exc L5 THEMIS VILL, allen brain
Homo sapiens, Human Reference Atlas ASCT+B tables

Located in: Primary motor cortex
Organ: allen brain
References: Bakken, Trygve E et al. 2021. “Comparative Cellular Analysis of Motor Cortex in Human, Marmoset and Mouse.” Nature 598 (7879): 111–19. https://doi.org/10.1038/s41586-021-03465-8.; https://doi.org/10.1038/s41586-021-03465-8

Gene markers (3):
TNC, LOC101927389, DACH1
